Organism: Saccharomyces cerevisiae S288C
Source: Gene Ontology annotations
Aspect: molecular function
Evidence codes: IBA biological aspect of ancestor; IDA direct assay; IMP mutant phenotype

Genes annotated directly (5):
- POL32 (DNA polymerase delta subunit POL32): enables, IDA PMID:38713623; IMP PMID:38713623
- NAP1: enables, IDA PMID:21329878
- RLF2 (Rlf2p): enables, IBA
- POL1 (DNA-directed DNA polymerase alpha catalytic subunit POL1): enables, IDA PMID:38713623; IMP PMID:38713623
- VPS75 (Vps75p): enables, IDA PMID:21329878

GO term: H3-H4 histone complex chaperone activity
A histone chaperone that carries a H3-H4 histone complex.
Identifier: GO:0000510
Synonyms: H3-H4 histone carrier activity
Parent terms: is a histone chaperone activity
